Organism: Xenopus laevis
Source: Gene Ontology annotations
Aspect: molecular function
Evidence codes: IEA electronic annotation

Genes annotated directly (3):
- nmt1.L (N-myristoyltransferase 1 L homeolog): enables, IEA
- nmt2.L (N-myristoyltransferase 2 L homeolog): enables, IEA
- nmt2.S (N-myristoyltransferase 2 S homeolog): enables, IEA

GO term: glycylpeptide N-tetradecanoyltransferase activity
Catalysis of the reaction: tetradecanoyl-CoA + glycyl-peptide = CoA + N-tetradecanoylglycyl-peptide.
Identifier: GO:0004379
Synonyms: N-myristoyltransferase activity
Parent terms: is a myristoyltransferase activity
